Gene set: NCI-H1092
Species: Homo sapiens
Database: Harmonizome dataset Sanger Dependency Map Cancer Cell Line Proteomics
Description: cell line derived from Small Cell Lung Carcinoma Metastasis (Cell Model Passports, SIDM00653)
Link: https://cellmodelpassports.sanger.ac.uk/passports/SIDM00653
Set type: cell line
Association: gene-cell line associations by differential expression of genes across cell lines
Measurement: protein expression by mass spectrometry

Higher abundance (100):
ABAT, ACSL5, ACTA2, ACYP1, ALDH4A1, AMPH, ARID2, ARMC1, ASH2L, B3GAT3, BRD3, CAP1, CBX5, CENPV, CIRBP, CMIP, CORO7, COTL1, COXFA4L3, CPS1, CPSF7, CTBP1, DDC, DDX17, DNAJC11,
ENO2, EPS15, ERI3, FAM32A, FILIP1L, GABARAPL2, GCDH, GDI1, GLCE, GNG10, GPRIN1, GTF2I, HAGH, HINT2, HMGN1, HMGN2, HNRNPR, HNRNPU, HP1BP3, LCOR, MBTD1, MOV10, MSH2, MTFR1L, NCBP1,
NECAB2, NFIB, NPTX1, NUCKS1, NUDT2, NUDT21, PABPC3, PABPC4, PACS1, PBRM1, PDLIM3, PDS5B, PDXP, PFKFB2, PHIP, PPIE, PPT1, PRKRA, PSIP1, PTBP1, PTRHD1, RAD21, RBPJ, RCC2, RPA1,
RPRD1A, RSF1, SMARCB1, SMARCD1, SMC1A, SMC3, SMUG1, SRR, SRSF3, STXBP1, SUN5, SYNE1, SYNE2, TARDBP, TBC1D24, TEX14, TIPE3, TMX4, TRIT1, TUBB2B, UBTF, VDAC3, VPS26B, XRCC1, ZNF428

Lower abundance (99):
ABT1 AK6 ANXA11 AP1AR APLP2 ARMCX2 BDH1 BMS1 BYSL C12orf75 CANX CARM1 CCDC59 CCSER2 CDK5R2 CEMIP CNRIP1 CSNK1D CTSC CYFIP1 DDX21 DNTTIP2 DTNBP1 ELOF1 EMG1
ERI1 ESF1 EVA1A FANCI FLII FNBP1 GPATCH8 GTPBP4 HCN2 HERC1 HSF1 HSPE1 KIAA0319L KIF14 KLF16 KRR1 LOC100422168 LONP2 LRRC8D MAT2B MCAT METTL5 MICU1 MRPL35 NDUFAF2
NEK7 NOL6 NOL7 NOP14 NOP16 NPM1 NPM3 NQO2 NRAS PABPC1 PDIA3 PEX11B PEX16 PPIB PUS1 RAD51AP1 RETSAT RMDN3 RPL27 RPL6 RPS19P3 RRAS2 RRP12 RRS1 SHOC2
SLC25A24 SLC27A3 SLC3A2 SLC7A5 SRFBP1 SSR1 SSR3 TAB2 TBL2 TMOD3 TPST1 TRABD TRAJ9 TRNT1 TTYH2 TXNDC5 UBE2J1 UTP15 UTP18 UXT VASP ZCCHC8 ZNF462 ZYX
